Organism: Homo sapiens
Source: Enrichr library Azimuth Cell Types 2021
Set type: marker genes of a cell type
Resource: https://azimuth.hubmapconsortium.org/

Genes (10):
ALCAM BMP6 COL5A2 CXCL14 EPHA6 FAT1 HS6ST3 LAMP5 NDNF NMBR

Set: Lamp5+ GABAergic Neuron 5 CL0000617
